Organism: Homo sapiens
Source: Harmonizome dataset DisGeNET Gene-Disease Associations
Set type: disease
Association: gene-disease associations curated from genetic association studies
Measurement: genetic association by data aggregation from genome-wide association and other genetic association studies

Genes (12):
ANKRD11, BRCA1, IRF6, MBD5, MGAT2, MSX1, NECTIN1, SATB2, SMOC1, TP63, USP7, VPS13B

Gene list: Macrodontia
Increased size of the teeth, which can be defined as a mesiodistal tooth diameter (width) more than 2 SD above mean for age. Alternatively, an apparently increased maximum width of the tooth. (Human Phenotype Ontology, HP_0001572)
Link: https://www.disgenet.org/browser/0/1/0/C1835095
